translational elongation (GO:0006414)
Rattus norvegicus, miEAA, GO Annotations indirect mature

microRNAs (1):
rno-miR-434-3p
